ASIL
Caenorhabditis elegans, Alliance of Genome Resources curated wild-type expression

one member of amphid neurons, single ciliated ending, probably chemo-sensory; project into ring via commissure from ventral ganglion, make diverse synaptic connections in ring neuropil

Identifier: WBbt:0003888
Parent terms: is a lateral ganglion left neuron; is a ASI; is a head neuron; is a embryonic cell; part of amphid left sensillum

Genes expressed here (262):
- srg-29: (Nematoda Life Stage, in situ reporter) PMID:29293491
- C33A12.4: (Nematoda Life Stage, in situ reporter) PMID:15693946
- zig-2: (Nematoda Life Stage, expression assay) PMID:11493519
- osm-9: (Nematoda Life Stage, in situ reporter) PMID:9334401
- frpr-18: (Nematoda Life Stage, in situ reporter) PMID:27585848
- bra-1: (Nematoda Life Stage, in situ reporter) PMID:11353865
- srj-25: (Nematoda Life Stage, in situ reporter) PMID:29293491
- ckr-1: (Nematoda Life Stage, in situ reporter) PMID:34766905
- srt-8: (Nematoda Life Stage, in situ reporter) PMID:29293491
- sru-48: (Nematoda Life Stage, in situ reporter) PMID:29293491
- ubh-2: (Nematoda Life Stage, in situ reporter) PMID:32371398
- eri-6: (Nematoda Life Stage, in situ reporter) PMID:18784652
- str-3: (Nematoda Life Stage, in situ reporter) PMID:11572964
- srg-39: (Nematoda Life Stage, in situ reporter) PMID:29293491
- daf-38: (Nematoda Life Stage, in situ reporter) PMID:22665789
- gpc-1: (Nematoda Life Stage, in situ reporter) PMID:11867526; (Nematoda Life Stage, in situ reporter) PMID:33378642
- srt-65: (Nematoda Life Stage, in situ reporter) PMID:29293491
- srt-27: (Nematoda Life Stage, in situ reporter) PMID:29293491
- ttbk-4: (Nematoda Life Stage, in situ reporter) PMID:26976437
- sru-17: (Nematoda Life Stage, in situ reporter) PMID:29293491
- srg-33: (Nematoda Life Stage, in situ reporter) PMID:29293491
- tbb-4: (Nematoda Life Stage, in situ reporter) PMID:20421600
- gcy-27: (Nematoda Life Stage, in situ reporter) PMID:16547101; (Nematoda Life Stage, in situ reporter) PMID:33378642
- osm-10: (Nematoda Life Stage, in situ reporter) PMID:33378642; (Nematoda Life Stage, in situ reporter) PMID:9874792; 1 more
- srg-41: (Nematoda Life Stage, in situ reporter) PMID:19875417
- srd-16: (Nematoda Life Stage, in situ reporter) PMID:15620651
- nlp-58: (Nematoda Life Stage, in situ reporter) PMID:33945998
- ceh-44: (L4 larva Ce, expression assay) PMID:32814896
- mir-124: (Nematoda Life Stage, in situ reporter) PMID:20176573
- gcs-1: (Nematoda Life Stage, in situ reporter) PMID:12869585
- ttx-3: (Nematoda Life Stage, in situ reporter) PMID:11493519
- srg-37: (Nematoda Life Stage, in situ reporter) PMID:21849976
- ins-22: (Nematoda Life Stage, in situ reporter) PMID:19875417
- ceh-38: (L4 larva Ce, in situ reporter) PMID:32814896
- srsx-27: (Nematoda Life Stage, in situ reporter) PMID:29293491
- str-52: (Nematoda Life Stage, in situ reporter) PMID:29293491
- cng-1: (Nematoda Life Stage, in situ reporter) PMID:23886944
- dop-6: (Nematoda Life Stage, in situ reporter) PMID:33378642; (Nematoda Life Stage, in situ reporter) PMID:27984591
- sra-6: (Nematoda Life Stage, in situ reporter) PMID:7585938; (Nematoda Life Stage, in situ reporter) PMID:28143932; 1 more
- tba-9: (Nematoda Life Stage, in situ reporter) PMID:20421600
- hlh-29: (Nematoda Life Stage, in situ reporter) PMID:17258327
- daf-37: (Nematoda Life Stage, in situ reporter) PMID:22665789
- sra-17: (Nematoda Life Stage, in situ reporter) PMID:29293491
- inx-18: (Nematoda Life Stage, in situ reporter) PMID:19621339
- skn-1: (Nematoda Life Stage, in situ reporter) PMID:20805557; (Nematoda Life Stage, in situ reporter) PMID:17538612; 2 more
- srj-20: (Nematoda Life Stage, in situ reporter) PMID:29293491
- srab-8: (Nematoda Life Stage, in situ reporter) PMID:29293491
- dyf-2: (Nematoda Life Stage, in situ reporter) PMID:16957054
- ins-7: (Nematoda Life Stage, in situ reporter) PMID:23395381
- gon-1 (A disintegrin and metalloproteinase with thrombospondin motifs gon-1;Peptidase M12B domain-containing protein): (Nematoda Life Stage, in situ reporter) PMID:26218657
- srm-6: (Nematoda Life Stage, in situ reporter) PMID:29293491
- daf-7: (larva Ce, RNA in situ) PMID:28117661; (adult Ce, in situ reporter) PMID:26218657; 6 more
- str-247: (Nematoda Life Stage, in situ reporter) PMID:29293491
- zig-3: (Nematoda Life Stage, in situ reporter) PMID:11809975; (Nematoda Life Stage, expression assay) PMID:11493519
- flp-7: (Nematoda Life Stage, in situ reporter) PMID:28128367
- cank-26: (Nematoda Life Stage, in situ reporter) PMID:15693946
- ceh-39: (L4 larva Ce, in situ reporter) PMID:32814896
- maph-9 (Protein maph-9): (Nematoda Life Stage, in situ reporter) PMID:15693946
- ins-35: (Nematoda Life Stage, in situ reporter) PMID:33984269
- gcy-2: (Nematoda Life Stage, in situ reporter) PMID:33378642; (Nematoda Life Stage, in situ reporter) PMID:16547101
- dyf-3: (Nematoda Life Stage, in situ reporter) PMID:15713455
- snf-5: (Nematoda Life Stage, in situ reporter) PMID:23580723
- sra-13: (Nematoda Life Stage, in situ reporter) PMID:29293491
- srd-5: (Nematoda Life Stage, in situ reporter) PMID:29293491
- che-3: (Nematoda Life Stage, in situ reporter) PMID:10790327
- daf-8: (Nematoda Life Stage, in situ reporter) PMID:22359515; (Nematoda Life Stage, in situ reporter) PMID:20081192
- jbts-14: (Nematoda Life Stage, in situ reporter) PMID:15693946
- ddn-1: (Nematoda Life Stage, in situ reporter) PMID:29301909
- sru-30: (Nematoda Life Stage, in situ reporter) PMID:29293491
- gpa-3: (Nematoda Life Stage, in situ reporter) PMID:9055081; (Nematoda Life Stage, in situ reporter) PMID:33378642
- npr-17: (Nematoda Life Stage, in situ reporter) PMID:27194330; (Nematoda Life Stage, in situ reporter) PMID:20534837
- kqt-3: (Nematoda Life Stage, in situ reporter) PMID:15797864
- nssp-62: (Nematoda Life Stage, in situ reporter) PMID:19875417
- sra-36: (Nematoda Life Stage, in situ reporter) PMID:29293491
- ins-3: (Nematoda Life Stage, in situ reporter) PMID:19875417; (Nematoda Life Stage, in situ reporter) PMID:25128585
- skr-12: (Nematoda Life Stage, in situ reporter) PMID:29301909
- kin-29: (Nematoda Life Stage, in situ reporter) PMID:11832225; (Nematoda Life Stage, in situ reporter) PMID:15840165
- sma-6: (Nematoda Life Stage, in situ reporter) PMID:23019581
- srh-62: (Nematoda Life Stage, in situ reporter) PMID:29293491
- ceh-90 (Homeobox domain-containing protein): (L4 larva Ce, in situ reporter) PMID:32814896
- mapk-15: (Nematoda Life Stage, in situ reporter) PMID:29301909; (Nematoda Life Stage, in situ reporter) PMID:28745435
- sri-36: (Nematoda Life Stage, in situ reporter) PMID:29293491
- srsx-30: (Nematoda Life Stage, in situ reporter) PMID:29293491
- odr-8: (Nematoda Life Stage, in situ reporter) PMID:24603482
- sra-35: (Nematoda Life Stage, in situ reporter) PMID:29293491
- srj-24: (Nematoda Life Stage, in situ reporter) PMID:33378642; (Nematoda Life Stage, in situ reporter) PMID:29293491
- octr-1: (Nematoda Life Stage, in situ reporter) PMID:18057198
- srm-2: (Nematoda Life Stage, in situ reporter) PMID:29293491
- srd-1 (Serpentine receptor class delta-1): (Nematoda Life Stage, in situ reporter) PMID:11572964; (Nematoda Life Stage, in situ reporter) PMID:7585938; 1 more
- selt-1.1: (all stages Ce, in situ reporter) PMID:28347729
- nphp-1: (Nematoda Life Stage, in situ reporter) PMID:15693946
- pdf-1: (Nematoda Life Stage, in situ reporter) PMID:19686386
- srt-20: (Nematoda Life Stage, in situ reporter) PMID:29293491
- srj-23: (Nematoda Life Stage, in situ reporter) PMID:29293491
- ceh-100: (L4 larva Ce, expression assay) PMID:32814896
- srh-211: (Nematoda Life Stage, in situ reporter) PMID:29293491
- srj-4 (Serpentine Receptor, class J): (Nematoda Life Stage, in situ reporter) PMID:29293491
- ins-5: (Nematoda Life Stage, in situ reporter) PMID:25128585
- daf-25: (Nematoda Life Stage, in situ reporter) PMID:21124868
- srg-47: (Nematoda Life Stage, in situ reporter) PMID:21849976
- lite-1: (Nematoda Life Stage, in situ reporter) PMID:25640076
- srh-201 (Serpentine Receptor, class H): (Nematoda Life Stage, in situ reporter) PMID:29293491
- daf-28: (Nematoda Life Stage, in situ reporter) PMID:25128585; (Nematoda Life Stage, in situ reporter) PMID:12654727; 1 more
- ins-32: (Nematoda Life Stage, in situ reporter) PMID:19875417
- ncam-1: (Nematoda Life Stage, in situ reporter) PMID:19341471
- ceh-88: (L4 larva Ce, in situ reporter) PMID:32814896
- ceh-13: (Nematoda Life Stage, in situ reporter) PMID:23305862
- str-114: (Nematoda Life Stage, in situ reporter) PMID:29293491
- str-250: (Nematoda Life Stage, in situ reporter) PMID:29293491
- srx-43: (Nematoda Life Stage, in situ reporter) PMID:27799655
- ida-1 (Receptor-type tyrosine-protein phosphatase-like ida-1): (Nematoda Life Stage, in situ reporter) PMID:11086294
- srt-68: (Nematoda Life Stage, in situ reporter) PMID:29293491
- srg-9: (Nematoda Life Stage, in situ reporter) PMID:29293491
- srz-1: (Nematoda Life Stage, in situ reporter) PMID:29293491
- cam-1: (Nematoda Life Stage, in situ reporter) PMID:10556063
- srg-66: (Nematoda Life Stage, in situ reporter) PMID:29293491
- srx-17: (Nematoda Life Stage, in situ reporter) PMID:29293491
- lin-41: (Nematoda Life Stage, expression assay) PMID:35622497
- srb-16: (Nematoda Life Stage, in situ reporter) PMID:28662030
- nlp-7: (Nematoda Life Stage, in situ reporter) PMID:19875417; (Nematoda Life Stage, in situ reporter) PMID:11717458
- srd-15 (G-protein coupled receptors family 1 profile domain-containing protein): (Nematoda Life Stage, in situ reporter) PMID:29293491
- nphp-4: (Nematoda Life Stage, in situ reporter) PMID:15693946
- str-102: (Nematoda Life Stage, in situ reporter) PMID:29293491
- ceh-36: (L4 larva Ce, in situ reporter) PMID:32814896
- srsx-28: (Nematoda Life Stage, in situ reporter) PMID:29293491
- ceh-89: (L4 larva Ce, expression assay) PMID:32814896
- srab-24: (Nematoda Life Stage, in situ reporter) PMID:29293491
- ttbk-3: (Nematoda Life Stage, in situ reporter) PMID:26976437
- ubh-1: (Nematoda Life Stage, in situ reporter) PMID:32371398
- clc-6 (Clc-like protein): (Nematoda Life Stage, in situ reporter) PMID:15693946
- R102.2: (Nematoda Life Stage, in situ reporter) PMID:15693946
- lgc-41: (Nematoda Life Stage, in situ reporter) PMID:36413500
- sra-25: (Nematoda Life Stage, in situ reporter) PMID:29293491
- zig-4: (Nematoda Life Stage, in situ reporter) PMID:11809975
- ceh-48: (L4 larva Ce, in situ reporter) PMID:32814896
- ins-9: (Nematoda Life Stage, in situ reporter) PMID:11274053; (Nematoda Life Stage, in situ reporter) PMID:28209779
- srh-100: (Nematoda Life Stage, in situ reporter) PMID:29293491
- sprr-2: (Nematoda Life Stage, in situ reporter) PMID:30779740
- ceh-79: (L4 larva Ce, in situ reporter) PMID:32814896
- osm-6: (Nematoda Life Stage, in situ reporter) PMID:9475731
- dop-5: (Nematoda Life Stage, in situ reporter) PMID:27984591
- nlp-27: (Nematoda Life Stage, in situ reporter) PMID:11717458
- srj-38: (Nematoda Life Stage, in situ reporter) PMID:29293491
- srsx-5: (Nematoda Life Stage, in situ reporter) PMID:29293491
- arrd-4 (Arrestin C-terminal-like domain-containing protein): (Nematoda Life Stage, in situ reporter) PMID:33378642; (Nematoda Life Stage, in situ reporter) PMID:15693946
- ubh-3: (Nematoda Life Stage, in situ reporter) PMID:32371398
- srt-36: (Nematoda Life Stage, in situ reporter) PMID:29293491
- dcar-1: (Nematoda Life Stage, in situ reporter) PMID:25086774; (Nematoda Life Stage, in situ reporter) PMID:22090488
- srb-17: (Nematoda Life Stage, in situ reporter) PMID:29293491
- str-97: (Nematoda Life Stage, in situ reporter) PMID:29293491
- srh-71: (Nematoda Life Stage, in situ reporter) PMID:29293491
- rgs-3: (Nematoda Life Stage, in situ reporter) PMID:17196529
- gpa-5: (Nematoda Life Stage, in situ reporter) PMID:10192394
- tax-4: (Nematoda Life Stage, in situ reporter) PMID:8893027
- kal-1: (Nematoda Life Stage, in situ reporter) PMID:11983919; (Nematoda Life Stage, in situ reporter) PMID:11493519
- cng-3: (Nematoda Life Stage, in situ reporter) PMID:15530424; (Nematoda Life Stage, in situ reporter) PMID:33378642; 1 more
- daf-41: (Nematoda Life Stage, in situ reporter) PMID:25830239
- srm-1: (Nematoda Life Stage, in situ reporter) PMID:29293491
- npr-22: (Nematoda Life Stage, in situ reporter) PMID:28847365
- pnc-1: (Nematoda Life Stage, in situ reporter) PMID:24753121
- egl-43: (Nematoda Life Stage, immunohistochemistry) PMID:10049362
- odr-4: (Nematoda Life Stage, in situ reporter) PMID:24603482; (Nematoda Life Stage, in situ reporter) PMID:9590179
- ceh-74: (L4 larva Ce, in situ reporter) PMID:32814896
- gpa-10: (Nematoda Life Stage, in situ reporter) PMID:10192394
- ins-6: (Nematoda Life Stage, in situ reporter) PMID:37975568; (Nematoda Life Stage, in situ reporter) PMID:25128585; 2 more
- srr-8: (Nematoda Life Stage, in situ reporter) PMID:29293491
- tax-6: (Nematoda Life Stage, in situ reporter) PMID:11879652
- cng-2: (Nematoda Life Stage, in situ reporter) PMID:23886944
- ceh-58: (L4 larva Ce, expression assay) PMID:32814896
- srr-7: (Nematoda Life Stage, in situ reporter) PMID:29293491
- sra-28: (Nematoda Life Stage, in situ reporter) PMID:29293491
- srg-58: (Nematoda Life Stage, in situ reporter) PMID:29293491
- daf-11: (Nematoda Life Stage, in situ reporter) PMID:10790386; (Nematoda Life Stage, in situ reporter) PMID:32193370
- coq-8: (Nematoda Life Stage, in situ reporter) PMID:16412698
- srj-13: (Nematoda Life Stage, in situ reporter) PMID:29293491
- gpa-1: (Nematoda Life Stage, in situ reporter) PMID:10192394
- srxa-7: (Nematoda Life Stage, in situ reporter) PMID:29293491
- ser-6: (Nematoda Life Stage, in situ reporter) PMID:22124329
- tax-2: (Nematoda Life Stage, in situ reporter) PMID:8893026; (Nematoda Life Stage, in situ reporter) PMID:33378642
- ift-81: (Nematoda Life Stage, in situ reporter) PMID:17535250
- sod-5 (Superoxide dismutase): (L3 larva Ce, in situ reporter) PMID:19056880
- srb-13: (Nematoda Life Stage, expression assay) PMID:28662030; (Nematoda Life Stage, in situ reporter) PMID:28662030
- gpa-4: (Nematoda Life Stage, in situ reporter) PMID:10192394
- nlp-24: (Nematoda Life Stage, in situ reporter) PMID:25898004; (Nematoda Life Stage, in situ reporter) PMID:11717458
- K07C11.10: (Nematoda Life Stage, in situ reporter) PMID:15693946
- srr-9: (Nematoda Life Stage, in situ reporter) PMID:29293491
- sri-39: (Nematoda Life Stage, in situ reporter) PMID:29293491
- ttbk-5: (Nematoda Life Stage, in situ reporter) PMID:26976437
- nlp-18 (Neuropeptide-Like Protein): (Nematoda Life Stage, in situ reporter) PMID:11717458; (Nematoda Life Stage, in situ reporter) PMID:35139370
- str-2: (Nematoda Life Stage, in situ reporter) PMID:10571181; (Nematoda Life Stage, in situ reporter) PMID:11572964; 1 more
- inx-19 (Innexin-19): (Nematoda Life Stage, in situ reporter) PMID:17512411; (Nematoda Life Stage, in situ reporter) PMID:23093425
- exc-7: (newly molted young adult hermaphrodite Ce, expression assay) PMID:32550450
- srxa-6: (Nematoda Life Stage, in situ reporter) PMID:29293491
- ceh-57: (L4 larva Ce, in situ reporter) PMID:32814896
- unc-3: (Nematoda Life Stage, immunohistochemistry) PMID:9502737
- gpa-18: (Nematoda Life Stage, in situ reporter) PMID:33378642
- str-84: (Nematoda Life Stage, in situ reporter) PMID:29293491
- npr-5: (Nematoda Life Stage, in situ reporter) PMID:19356718
- sru-8: (Nematoda Life Stage, in situ reporter) PMID:29293491
- srg-31: (Nematoda Life Stage, in situ reporter) PMID:29293491
- srv-1: (Nematoda Life Stage, in situ reporter) PMID:29293491
- trak-1: (Nematoda Life Stage, in situ reporter) PMID:18592415
- srh-241: (Nematoda Life Stage, in situ reporter) PMID:29293491
- srj-5: (Nematoda Life Stage, in situ reporter) PMID:29293491
- ins-4 (putative insulin-like peptide beta-type 1): (Nematoda Life Stage, in situ reporter) PMID:19875417; (Nematoda Life Stage, in situ reporter) PMID:31676170; 2 more
- nlp-5 (Neuropeptide-Like Protein): (Nematoda Life Stage, in situ reporter) PMID:11717458
- gcy-3: (Nematoda Life Stage, in situ reporter) PMID:16547101
- efn-2: (Nematoda Life Stage, in situ reporter) PMID:23979582
- nhr-69: (Nematoda Life Stage, in situ reporter) PMID:22359515
- asna-1: (Nematoda Life Stage, in situ reporter) PMID:17289575
- nlp-14: (Nematoda Life Stage, in situ reporter) PMID:11717458; (Nematoda Life Stage, in situ reporter) PMID:23577128
- ins-1: (Nematoda Life Stage, in situ reporter) PMID:17079685; (Nematoda Life Stage, in situ reporter) PMID:16950159; 2 more
- srx-10: (Nematoda Life Stage, in situ reporter) PMID:29293491
- str-123: (Nematoda Life Stage, in situ reporter) PMID:29293491
- dyf-11: (Nematoda Life Stage, in situ reporter) PMID:15693946
- tub-1: (Nematoda Life Stage, in situ reporter) PMID:16054097
- ceh-82: (L4 larva Ce, in situ reporter) PMID:32814896
- nlp-6: (Nematoda Life Stage, in situ reporter) PMID:11717458
- gcy-1: (Nematoda Life Stage, in situ reporter) PMID:16547101
- wrk-1: (Nematoda Life Stage, in situ reporter) PMID:19341471; (Nematoda Life Stage, in situ reporter) PMID:17027485
- glp-1: (Nematoda Life Stage, in situ reporter) PMID:23305862
- srz-54: (Nematoda Life Stage, in situ reporter) PMID:29293491
- ncs-1 (Neuronal calcium sensor 1): (Nematoda Life Stage, in situ reporter) PMID:28143932
- srm-5: (Nematoda Life Stage, in situ reporter) PMID:29293491
- flp-21: (Nematoda Life Stage, in situ reporter) PMID:28143932; (Nematoda Life Stage, in situ reporter) PMID:19349961; 1 more
- srh-142: (Nematoda Life Stage, in situ reporter) PMID:29293491
- peli-1: (Nematoda Life Stage, in situ reporter) PMID:21908398
- srg-36 (Serpentine receptor class gamma): (Nematoda Life Stage, in situ reporter) PMID:23482491; (Nematoda Life Stage, in situ reporter) PMID:21849976
- Y55D5A.1: (Nematoda Life Stage, in situ reporter) PMID:15693946
- ceh-41 (Homeobox domain-containing protein): (L4 larva Ce, in situ reporter) PMID:32814896
- sru-12 (Serpentine Receptor, class U): (Nematoda Life Stage, in situ reporter) PMID:29293491
- srz-27: (Nematoda Life Stage, in situ reporter) PMID:29293491
- srn-1: (Nematoda Life Stage, in situ reporter) PMID:29293491
- eri-7: (Nematoda Life Stage, in situ reporter) PMID:18784652
- nlp-1: (Nematoda Life Stage, in situ reporter) PMID:11717458
- str-236: (Nematoda Life Stage, in situ reporter) PMID:29293491
- gpa-14: (Nematoda Life Stage, in situ reporter) PMID:10192394
- myrf-1: (Nematoda Life Stage, in situ reporter) PMID:21989027
- mks-5 (Protein fantom): (Nematoda Life Stage, in situ reporter) PMID:21689635
- tyra-2: (Nematoda Life Stage, in situ reporter) PMID:31320626; (Nematoda Life Stage, in situ reporter) PMID:15953361
- osm-3: (Nematoda Life Stage, in situ reporter) PMID:7714894
- ceh-30: (L4 larva Ce, in situ reporter) PMID:32814896
- flp-10: (Nematoda Life Stage, in situ reporter) PMID:15236235
- nlp-9: (Nematoda Life Stage, in situ reporter) PMID:11717458
- ins-26: (Nematoda Life Stage, in situ reporter) PMID:25128585; (Nematoda Life Stage, in situ reporter) PMID:19875417
- srg-32: (Nematoda Life Stage, in situ reporter) PMID:33378642
- cnx-1: (Nematoda Life Stage, in situ reporter) PMID:16256074
- srx-22: (Nematoda Life Stage, in situ reporter) PMID:29293491
- srx-4: (Nematoda Life Stage, in situ reporter) PMID:29293491
- ttx-7: (Nematoda Life Stage, in situ reporter) PMID:17158747
- clhm-1: (Nematoda Life Stage, in situ reporter) PMID:23884934
- npr-15: (Nematoda Life Stage, in situ reporter) PMID:22124329
- vab-1: (Nematoda Life Stage, in situ reporter) PMID:23979582
- sgk-1: (Nematoda Life Stage, in situ reporter) PMID:15068796
- srsx-38: (Nematoda Life Stage, in situ reporter) PMID:29293491
- sra-23: (Nematoda Life Stage, in situ reporter) PMID:29293491
- trpa-1: (Nematoda Life Stage, in situ reporter) PMID:17450139
- srg-4: (Nematoda Life Stage, in situ reporter) PMID:29293491
- gpa-6: (Nematoda Life Stage, in situ reporter) PMID:10192394; (Nematoda Life Stage, in situ reporter) PMID:33378642
- ceh-21: (L4 larva Ce, in situ reporter) PMID:32814896
- str-231: (Nematoda Life Stage, in situ reporter) PMID:29293491
- srv-17: (Nematoda Life Stage, in situ reporter) PMID:29293491
